Organism: Homo sapiens
Source: Enrichr library Rare Diseases GeneRIF ARCHS4 Predictions
Set type: genes associated with a disease
Resource: https://www.ncbi.nlm.nih.gov/gene/about-generif

Genes (200):
ABCD1, ACP5, ACSL1, ACTN1, ADAM9, ADAMTS2, ADGRA2, ADM, AMPD3, ANO6, ANXA11, ANXA5, ARHGAP31, ARHGEF11, ATP13A3, BCL3, BMP1, C1QA, C1QC, C1R, C1S, C3AR1, CAPZB, CCR5, CCRL2,
CD151, CD163, CD248, CD274, CD68, CD81, CDKN1A, CEBPB, CHMP4B, CHPF2, CMKLR1, COL16A1, COL5A1, COL6A1, COL6A2, CREG1, CTSA, CTSB, CTSD, CTSL, CTSZ, CXCL3, DAB2, DDR2, DRAM1,
DSE, EFEMP2, EHD1, EHD2, EMILIN1, EMILIN2, EMP1, ENG, EPAS1, FAM20C, FBN1, FCGRT, FNDC3B, FOSL2, FSTL1, FTL, FURIN, GAA, GM2A, GNAI2, GNS, GPR84, GRINA, GRN, GSN,
H6PD, HEG1, HEXB, HTRA1, ICAM1, IER3, IFI30, IFNGR2, IGF2R, IL13RA1, IL1RN, IRAK2, ITGB1, ITGB5, LACTB, LAMA4, LAMB2, LAMC1, LAMP1, LASP1, LGALS1, LGMN, LHFPL2, LILRB2, LILRB4,
LMNA, LOXL2, LRP1, LRP10, LRRC32, LTBP2, MAN2B1, MAP2K3, MAPKAPK2, METRNL, MGAT1, MGLL, MMP14, MMP19, MOB3C, MRC2, MSC, MVP, MXRA8, MYH9, MYL9, MYO1C, MYO9B, MYOF, NAGLU,
NDST1, NFKB2, NIBAN2, NID1, NINJ1, NPC2, NPL, NUCB1, OGFR, PALM2AKAP2, PDCD1LG2, PDGFRB, PFKFB3, PICALM, PLAUR, PLEKHM2, PLEKHO2, PLOD1, PLXND1, PPARD, PPP1R18, PSAP, PTGS2, PTX3, PXDC1,
RAB5C, RAB7B, RCN3, RELB, RIPK1, RNF19B, RNH1, RRAS, SBNO2, SDF4, SEC61A1, SIGLEC1, SIRPA, SLC12A4, SLC15A3, SLC16A3, SLC39A13, SNX9, SOCS3, SPARC, SPHK1, SPSB1, SQOR, SRC, STAB1,
STOM, TBC1D2B, TFE3, TGFBI, TGFBR2, TICAM1, TIMP2, TLN1, TMBIM1, TMEM127, TNFAIP2, TNFRSF1A, TNFRSF1B, TNIP1, TNS3, TOM1, TPM4, TPP1, TRIP10, TSPAN4, TYMP, WDR1, ZC3H12A, ZDHHC5, ZYX

Set: Cardiac rupture
